Disease: atrial heart septal defect 1
Species: Xenopus tropicalis
Database: Alliance of Genome Resources disease annotations
Description: An atrial heart septal defect type 1 associated with variation in the region 5p.
Identifier: DOID:0110106
Synonyms: ASD1; atrial septal defect 1
Parent terms: is a atrial heart septal defect
Evidence codes: IEA electronic annotation

Associated genes (2):
- ccn1 (cellular communication network factor 1): implicated via orthology, IEA based on Ccn1 (Mmu)
- ntf3 (neurotrophin 3): implicated via orthology, IEA based on Ntf3 (Mmu)
